Organism: Nakaseomyces glabratus CBS 138
Source: Gene Ontology annotations
Aspect: biological process
Evidence codes: IEA electronic annotation

Genes annotated directly (3):
- CAGL0A00605g: acts upstream of or within, IEA
- CAGL0F01397g: acts upstream of or within, IEA
- CAGL0H07535g: acts upstream of or within, IEA

GO term: mitotic G1 cell size control checkpoint signaling
A signal transduction process that contributes to a cell size control checkpoint during the G1/S transition of the cell cycle.
Identifier: GO:0031568
Synonyms: mitotic cell cycle G1/S transition size control checkpoint; mitotic G1 cell size control checkpoint
Parent terms: is a mitotic cell size control checkpoint signaling; is a negative regulation of G1/S transition of mitotic cell cycle
